Organism: Mus musculus
Source: Gene Ontology annotations
Aspect: molecular function
Evidence codes: IBA biological aspect of ancestor; IDA direct assay; IEA electronic annotation; IGI genetic interaction; IMP mutant phenotype; ISA sequence alignment; ISO sequence orthology; ISS sequence or structural similarity; NAS non-traceable author statement; TAS traceable author statement

Genes annotated directly (60):
- Adcyap1r1: enables, TAS PMID:9729410; IEA
- Adgrf1: enables, IDA (has input N-(4Z,7Z,10Z,13Z,16Z,19Z)-docosahexaenoylethanolamine) PMID:27759003; IEA; IBA; ISO
- Adgrg1: enables, IMP PMID:21768377; IDA PMID:31628191; IDA PMID:39389061; IEA; 2 more
- Adgrg2: enables, IDA (has input UniProtKB:Q5JWF2; part of adenylate cyclase-activating G protein-coupled receptor signaling pathway) PMID:35418677; IDA (has input UniProtKB:Q5JWF2; part of adenylate cyclase-activating G protein-coupled receptor signaling pathway) PMID:35982227; IEA; IBA; 1 more
- Adgrg5: enables, IDA PMID:22575658; IEA; IBA; ISO
- Adgrl3: enables, IDA (has input Gna13; part of Rho-activating G protein-coupled receptor signaling pathway) PMID:32778842; IDA (has input Gna13; part of Rho-activating G protein-coupled receptor signaling pathway) PMID:36244455; IDA (has input Gna13; part of Rho-activating G protein-coupled receptor signaling pathway) PMID:39798870; IDA (has input UniProtKB:Q5JWF2; part of adenylate cyclase-activating G protein-coupled receptor signaling pathway; occurs in postsynaptic membrane) PMID:38233523; 4 more
- Adgrv1: enables, NAS PMID:11606593; IDA PMID:24962568; IEA; IBA
- Adora2b: enables, IMP (occurs in fibroblast) PMID:16841096; IEA
- Adra2c: enables, IDA PMID:14712229; IEA
- Casr: enables, IDA (has input Gnai1; part of adenylate cyclase-inhibiting G protein-coupled receptor signaling pathway; part of positive regulation of NLRP3 inflammasome complex assembly) PMID:23143333; IEA; IBA; ISO
- Ccr7: enables, TAS PMID:16621978; IEA
- Cx3cr1: enables, IMP (part of phospholipase C-activating G protein-coupled receptor signaling pathway) PMID:10187784; IEA
- Drd1: enables, IDA PMID:14712229; IEA; IBA; ISO
- Drd2: enables, IDA PMID:14712229; IEA; IBA
- Ednra: enables, TAS PMID:11546805; IEA
- F2r: enables, IMP PMID:20215560; IEA
- F2rl1: enables, IMP PMID:20215560; IEA; IBA; ISO
- Ffar1: enables, IDA (part of phospholipase C-activating G protein-coupled receptor signaling pathway) PMID:31664108; IEA
- Ffar2: enables, IDA PMID:23589301; IMP PMID:23665276; IDA (part of phospholipase C-activating G protein-coupled receptor signaling pathway; occurs in type B pancreatic cell; occurs in plasma membrane; directly positively regulates G protein activity) PMID:26075576; IMP (part of G protein-coupled receptor signaling pathway; occurs in type B pancreatic cell; occurs in plasma membrane; directly positively regulates adenylate cyclase inhibitor activity) PMID:26075576; 3 more
- Ffar3: enables, IDA (part of G protein-coupled receptor signaling pathway; occurs in membrane) PMID:19047060; IMP PMID:23665276; IGI with Ffar2 (part of G protein-coupled receptor signaling pathway) PMID:25581519; IMP (part of G protein-coupled receptor signaling pathway; occurs in type B pancreatic cell; directly positively regulates adenylate cyclase inhibitor activity) PMID:26091414; 4 more
- Ffar4: enables, IDA PMID:15619630; IEA; IBA
- Gpbar1: enables, IEA; ISO; ISO PMID:12419312
- Gpr132: enables, IEA; ISS PMID:9770487
- Gpr139: enables, IDA (part of G protein-coupled receptor signaling pathway) PMID:16378626; IEA
- Gpr142: enables, IDA PMID:27104960; IEA; ISO; ISA PMID:16378626
- Gpr15: enables, IMP PMID:23661644; IEA; IBA; ISO
- Gpr157: enables, IMP PMID:27142930; IEA; IBA
- Gpr161: enables, IDA PMID:23332756; IMP (has input Gnas; part of adenylate cyclase-activating G protein-coupled receptor signaling pathway; part of negative regulation of smoothened signaling pathway) PMID:34346313; IEA; IBA; 1 more
- Gpr176: enables, IDA PMID:26882873; IEA; IBA
- Gpr35: enables, IEA; ISS; IBA; ISO; 1 more
- Gpr39: enables, IMP PMID:26375174; IEA; IBA
- Gpr4: enables, IDA PMID:17145776; IMP PMID:17145776; IMP (part of adenylate cyclase-activating G protein-coupled receptor signaling pathway; part of cellular response to acidic pH) PMID:20798260; IDA (part of cellular response to acidic pH) PMID:33478938; 4 more
- Gpr45: enables, ISS PMID:11027574
- Gpr63: enables, IEA; IBA; ISS PMID:11027574
- Gpr75: enables, IDA PMID:17001303; IEA
- Gpr83: enables, IDA PMID:27117253; IEA
- Gpr88: enables, IEA; ISS PMID:11056049
- Gprc6a: enables, IDA PMID:16199532; IMP PMID:21333348; IEA; IBA
- Hcar1: enables, IDA (part of G protein-coupled receptor signaling pathway; occurs in membrane; has input lactate) PMID:19047060; IEA; IBA; ISO
- Hcar2: enables, IDA (part of G protein-coupled receptor signaling pathway; occurs in membrane) PMID:19047060; IEA; ISO
- Kiss1r: enables, IEA; ISO; ISO PMID:11414709
- Mrgpra1 (MAS-related GPR, member A1): enables, IDA (part of sensory perception of itch) PMID:28219706; IEA; IBA
- Mrgprd (MAS-related GPR, member D): enables, IDA PMID:23446738; IDA PMID:29792841; IDA PMID:30339496; IDA (part of sensory perception of itch) PMID:36879552; 3 more
- Mrgprx1 (MAS-related GPR, member X1): enables, IDA (part of sensory perception of itch) PMID:31350433; IDA (part of sneeze reflex) PMID:39243765; IEA; IBA; 1 more
- Opn5 (opsin 5): enables, IDA PMID:24403072; IEA
- Or6a2: enables, IDA (has input Gnas; part of adenylate cyclase-activating G protein-coupled receptor signaling pathway; part of positive regulation of NLRP3 inflammasome complex assembly) PMID:35025664; IEA; ISO
- Prlhr: enables, IDA PMID:14742914; IEA; ISO
- Prokr1: enables, TAS PMID:12024206; IEA; IBA; ISO
- Prokr2: enables, TAS PMID:12024206; IEA; IBA; ISO
- Ptgdr2: enables, IDA PMID:12878180; IEA; ISO; ISS PMID:9931443
- Rgr: enables, IEA; ISS PMID:9841934
- Rxfp1: enables, IEA; ISO; ISO PMID:11809971
- S1pr3: enables, TAS PMID:11443127; IEA; IBA
- S1pr4: enables, TAS PMID:11443127; IEA; IBA
- S1pr5: enables, TAS PMID:11443127; IEA; IBA; ISO
- Slc39a9 (solute carrier family 39 (zinc transporter), member 9): enables, ISS; IEA; ISO
- Smo: enables, IDA (part of positive regulation of smoothened signaling pathway) PMID:27437577; IDA PMID:29804838; IDA (part of positive regulation of smoothened signaling pathway) PMID:31168089; IDA (has input Gnai1; part of adenylate cyclase-inhibiting G protein-coupled receptor signaling pathway; part of smoothened signaling pathway) PMID:31168089; 3 more
- Sucnr1: enables, IDA PMID:18820681; IDA PMID:27481132; IDA PMID:29735652; IDA PMID:30962591; 4 more
- Tas1r3: enables, TAS PMID:11555487; IEA; IBA
- Tm2d1 (TM2 domain containing 1): enables, IDA PMID:11278849; IBA

Genes annotated directly: enables, IEA (1540):
Ackr2, Ackr3, Ackr4, Adgra1, Adgra2, Adgra3, Adora1, Adora2a, Adora3, Adra1a, Adra1b, Adra1d, Adra2a, Adra2b, Adrb1, Adrb2, Adrb3, Agtr1a, Agtr1b, Agtr2, Aplnr, Avpr1a, Avpr1b, Avpr2, Bdkrb1,
Bdkrb2, Brs3, Calcr, Calcrl, Cckar, Cckbr, Ccr1, Ccr10, Ccr1l1, Ccr2, Ccr3, Ccr4, Ccr5, Ccr6, Ccr9, Ccrl2, Celsr1, Celsr2, Celsr3, Chrm1, Chrm2, Chrm3, Chrm4, Chrm5, Crhr2,
Cxcr1, Cxcr3, Cxcr4, Cxcr5, Cxcr6, Cysltr1, Cysltr2, Drd4, Ednrb, Fpr-rs3, Fpr-rs4, Fpr-rs6, Fpr-rs7, Fpr2, Fpr3, Fshr, Gabbr1, Gabbr2, Galr1, Galr2, Galr3, Gcgr, Ghrhr, Gipr, Glp1r,
Glp2r, Gm50457, Gm5127, Gm52955, Gm7592, Gm7609, Gnrhr, Gpr141b, Gpr153, Gpr156, Gpr158, Gpr162, Gpr165, Gpr171, Gpr173, Gpr179, Gpr3, Gpr34, Gpr37, Gpr6, Gpr82, Gpr84, Gpr87, Gprc5a, Gprc5b,
Gprc5c, Gprc5d, Grm1, Grm2, Grm3, Grm6, Grm7, Hrh1, Hrh2, Hrh3, Hrh4, Htr1a, Htr1b, Htr1d, Htr1f, Htr2a, Htr2b, Htr2c, Htr4, Htr5a, Htr5b, Htr6, Htr7, Lgr6, Lhcgr,
Lpar1, Lpar4, Lpar5, Lpar6, Ltb4r1, Ltb4r2, Mc1r, Mc3r, Mc4r, Mc5r, Mrgprh, Nmbr, Npsr1, Npy1r, Npy2r, Npy4r, Npy5r, Npy6r, Ntsr1, Ntsr2, Opn1mw, Opn1sw, Oprd1, Oprk1, Or10a2,
Or10a3, Or10a3b, Or10a3m, Or10a3n, Or10a4, Or10a48, Or10a49, Or10a5, Or10aa1, Or10aa3, Or10ab4, Or10ab5, Or10ac1, Or10ad1, Or10ad1b, Or10ag2, Or10ag52, Or10ag53, Or10ag54, Or10ag56, Or10ag57, Or10ag58, Or10ag59, Or10ag60, Or10ak11,
Or10ak12, Or10ak13, Or10ak14, Or10ak16, Or10ak7, Or10ak8, Or10ak9, Or10al2, Or10al3, Or10al4, Or10al5, Or10al6, Or10al7, Or10am5, Or10b1, Or10c1, Or10d1, Or10d1b, Or10d1c, Or10d3, Or10d4, Or10d4b, Or10d4c, Or10d5, Or10d5j,
Or10g1, Or10g1b, Or10g3, Or10g3b, Or10g6, Or10g7, Or10g9, Or10g9b, Or10h1, Or10h1b, Or10h28, Or10h5, Or10j2, Or10j27, Or10j3, Or10j3b, Or10j5, Or10j7, Or10k2, Or10n1, Or10p1, Or10p21, Or10p22, Or10q1, Or10q12,
Or10q1b, Or10q3, Or10s1, Or10u3, Or10u4, Or10v1, Or10v5, Or10v9, Or10w1, Or10w3, Or10x1, Or10x4, Or10z1, Or11a4, Or11g1, Or11g2, Or11g24, Or11g25, Or11g26, Or11g27, Or11g7, Or11h23, Or11h4, Or11h4b, Or11h6,
Or11h7, Or11i1, Or11j4, Or11l3, Or11m3, Or11n2, Or11q2, Or12d12, Or12d13, Or12d15, Or12d17, Or12d2, Or12e1, Or12e10, Or12e13, Or12e14, Or12e7, Or12e8, Or12e9, Or12j2, Or12j3, Or12j4, Or12j5, Or12k5, Or12k7,
Or12k8, Or13a1, Or13a17, Or13a18, Or13a19, Or13a20, Or13a21, Or13a22, Or13a24, Or13a25, Or13a26, Or13a27, Or13a28, Or13ae2, Or13c25, Or13c3, Or13c7, Or13c7b, Or13c7c, Or13c7d, Or13d1, Or13e8, Or13f5, Or13g1, Or13j1,
Or13l2, Or13n4, Or13p10, Or13p3, Or13p4, Or13p5, Or13p8, Or14a256, Or14a257, Or14a258, Or14a259, Or14a260, Or14c39, Or14c40, Or14c41, Or14c43, Or14c44, Or14c45, Or14c46, Or14j1, Or14j10, Or14j2, Or14j3, Or14j4, Or14j5,
Or14j6, Or14j7, Or14j8, Or14j9, Or14p1, Or1a1, Or1a1b, Or1aa2, Or1ab2, Or1ad1, Or1ad6, Or1ad8, Or1af1, Or1ak2, Or1b1, Or1d2, Or1e1, Or1e16, Or1e17, Or1e19, Or1e1c, Or1e1f, Or1e21, Or1e22, Or1e23,
Or1e25, Or1e26, Or1e29, Or1e30, Or1e31, Or1e32, Or1e33, Or1e34, Or1e35, Or1f12, Or1f19, Or1i2, Or1j1, Or1j10, Or1j11, Or1j12, Or1j13, Or1j14, Or1j15, Or1j16, Or1j17, Or1j18, Or1j19, Or1j20, Or1j21,
Or1j4, Or1l4, Or1l4b, Or1l8, Or1m1, Or1n1, Or1n1b, Or1n2, Or1o1, Or1o11, Or1o2, Or1o3, Or1o4, Or1p1, Or1p1c, Or1q1, Or1r1, Or1s2, Or1x2, Or1x6, Or2a12, Or2a14, Or2a20, Or2a25, Or2a5,
Or2a51, Or2a52, Or2a54, Or2a56, Or2a57, Or2a7, Or2aa1, Or2ab1, Or2ad1, Or2ag1, Or2ag12, Or2ag13, Or2ag15, Or2ag16, Or2ag17, Or2ag18, Or2ag19, Or2ag1b, Or2ag2, Or2ag20, Or2ag2b, Or2ah1, Or2aj4, Or2aj5, Or2aj6,
Or2ak4, Or2ak5, Or2ak6, Or2ak7, Or2at1, Or2at4, Or2av9, Or2b11, Or2b2, Or2b28, Or2b2b, Or2b4, Or2b6, Or2b7, Or2bd2, Or2c1, Or2d2, Or2d2b, Or2d3, Or2d36, Or2d3b, Or2d3c, Or2d4, Or2f1, Or2f1b,
Or2f2, Or2g1, Or2g25, Or2g7, Or2h1, Or2h15, Or2h1b, Or2h2, Or2h2c, Or2i1, Or2j3, Or2j6, Or2k2, Or2l13, Or2l13b, Or2l5, Or2m12, Or2m13, Or2n1, Or2n1b, Or2n1c, Or2n1d, Or2n1e, Or2o1, Or2p2,
Or2q1, Or2r11, Or2r2, Or2r3, Or2t1, Or2t26, Or2t29, Or2t35, Or2t43, Or2t44, Or2t45, Or2t46, Or2t47, Or2t48, Or2t49, Or2t6, Or2v1, Or2v2, Or2w1, Or2w1b, Or2w2, Or2w3, Or2w3b, Or2w4, Or2w6,
Or2y1, Or2y10, Or2y11, Or2y12, Or2y13, Or2y14, Or2y15, Or2y16, Or2y17, Or2y1b, Or2y1c, Or2y1d, Or2y1e, Or2y1f, Or2y1g, Or2y3, Or2y6, Or2y8, Or2z2, Or2z8, Or2z9, Or3a1, Or3a10, Or3a1b, Or3a1c,
Or3a1d, Or3a4, Or4a15, Or4a2, Or4a27, Or4a39, Or4a47, Or4a66, Or4a67, Or4a68, Or4a69, Or4a70, Or4a71, Or4a72, Or4a73, Or4a74, Or4a75, Or4a76, Or4a77, Or4a78, Or4a79, Or4a80, Or4a81, Or4b1, Or4b12,
Or4b13, Or4b1b, Or4b1d, Or4c1, Or4c10, Or4c100, Or4c101, Or4c102, Or4c103, Or4c104, Or4c105, Or4c106, Or4c107, Or4c108, Or4c109, Or4c10b, Or4c11, Or4c110, Or4c111, Or4c112, Or4c113, Or4c114, Or4c115, Or4c116, Or4c117,
Or4c118, Or4c119, Or4c11b, Or4c11c, Or4c12, Or4c120, Or4c121, Or4c122, Or4c123, Or4c124, Or4c125, Or4c126, Or4c127, Or4c12b, Or4c15, Or4c15b, Or4c29, Or4c3, Or4c31, Or4c35, Or4c3d, Or4c52, Or4c58, Or4c99, Or4d1,
Or4d10, Or4d10b, Or4d10c, Or4d11, Or4d2, Or4d2b, Or4d5, Or4d6, Or4e1, Or4e2, Or4e5, Or4f14, Or4f14b, Or4f14c, Or4f14d, Or4f15, Or4f47, Or4f4b, Or4f52, Or4f53, Or4f54, Or4f56, Or4f57, Or4f58, Or4f59,
Or4f6, Or4f60, Or4f61, Or4f62, Or4f7, Or4g16, Or4g17, Or4g7, Or4k1, Or4k15, Or4k15b, Or4k15c, Or4k2, Or4k35, Or4k36, Or4k37, Or4k38, Or4k40, Or4k41, Or4k42, Or4k44, Or4k45, Or4k47, Or4k48, Or4k49,
Or4k5, Or4k51, Or4k52, Or4k6, Or4k77, Or4l1, Or4l15, Or4m1, Or4n4, Or4n4b, Or4n5, Or4p18, Or4p19, Or4p20, Or4p21, Or4p22, Or4p23, Or4p4, Or4p7, Or4p8, Or4q3, Or4s2, Or4s2b, Or4x11, Or4x13,
Or4x6, Or4z4, Or51a10, Or51a24, Or51a25, Or51a39, Or51a43, Or51a5, Or51a6, Or51a7, Or51a8, Or51aa2, Or51aa5, Or51ab3, Or51ac3, Or51af1, Or51ag1, Or51ah3, Or51ai2, Or51b17, Or51b4, Or51b6, Or51b6b, Or51d1, Or51e1,
Or51e2, Or51f1, Or51f1d, Or51f1e, Or51f2, Or51f23, Or51f23b, Or51f5, Or51g1, Or51g2, Or51h1, Or51h5, Or51i1, Or51i2, Or51k1, Or51k2, Or51l14, Or51l4, Or51m1, Or51p1, Or51q1, Or51q1c, Or51r1, Or51s1, Or51t4,
Or51v14, Or51v8, Or52a20, Or52a24, Or52a33, Or52a5, Or52a5b, Or52ab2, Or52ab4, Or52ab7, Or52ac1, Or52ad1, Or52ae7, Or52ae9, Or52b1, Or52b2, Or52b3, Or52b4, Or52b4i, Or52d1, Or52d13, Or52d3, Or52e15, Or52e18, Or52e19,
Or52e19b, Or52e2, Or52e3, Or52e4, Or52e5, Or52e7, Or52e8, Or52e8b, Or52h1, Or52h2, Or52h7, Or52h9, Or52i2, Or52j3, Or52k2, Or52l1, Or52m1, Or52m2, Or52n2, Or52n20, Or52n2b, Or52n2c, Or52n3, Or52n4, Or52n4b,
Or52n5, Or52p1, Or52p2, Or52r1, Or52r1b, Or52r1c, Or52s1, Or52s19, Or52s1b, Or52s6, Or52u1, Or52w1, Or52x1, Or52z1, Or52z12, Or52z13, Or52z14, Or52z15, Or55b10, Or55b3, Or55b4, Or56a3, Or56a3b, Or56a4, Or56a41,
Or56a5, Or56b1, Or56b1b, Or56b2, Or56b34, Or56b35, Or5a1, Or5a21, Or5a3, Or5ac15, Or5ac16, Or5ac17, Or5ac19, Or5ac20, Or5ac21, Or5ac22, Or5ac23, Or5ac24, Or5ac25, Or5ae1, Or5ae2, Or5af1, Or5af2, Or5ak20, Or5ak22,
Or5ak23, Or5ak24, Or5ak25, Or5ak4, Or5al1, Or5al5, Or5al6, Or5al7, Or5an1, Or5an10, Or5an11, Or5an1b, Or5an1c, Or5an6, Or5an9, Or5ap2, Or5aq1, Or5aq1b, Or5aq6, Or5aq7, Or5ar1, Or5as1, Or5au1, Or5b101, Or5b102,
Or5b104, Or5b105, Or5b106, Or5b107, Or5b108, Or5b109, Or5b111, Or5b112, Or5b113, Or5b116, Or5b117, Or5b118, Or5b119, Or5b12, Or5b120, Or5b121, Or5b122, Or5b123, Or5b124, Or5b12b, Or5b21, Or5b24, Or5b3, Or5b94, Or5b95,
Or5b96, Or5b97, Or5b98, Or5b99, Or5bb10, Or5bb12, Or5be3, Or5bh3, Or5bs2, Or5bw2, Or5c1, Or5d14, Or5d16, Or5d18, Or5d20, Or5d3, Or5d35, Or5d36, Or5d37, Or5d38, Or5d39, Or5d40, Or5d41, Or5d43, Or5d44,
Or5d45, Or5d46, Or5d47, Or5e1, Or5g23, Or5g25, Or5g26, Or5g27, Or5g29, Or5g9, Or5h17, Or5h18, Or5h19, Or5h22, Or5h23, Or5h25, Or5h26, Or5i1, Or5j1, Or5j3, Or5k1, Or5k14, Or5k15, Or5k16, Or5k17,
Or5k1b, Or5k3, Or5k8, Or5l13, Or5l14, Or5m10, Or5m10b, Or5m11, Or5m11b, Or5m12, Or5m13, Or5m13b, Or5m3, Or5m3b, Or5m5, Or5m8, Or5m9, Or5m9b, Or5o1, Or5p1, Or5p4, Or5p5, Or5p50, Or5p51, Or5p52,
Or5p53, Or5p54, Or5p55, Or5p56, Or5p57, Or5p58, Or5p59, Or5p6, Or5p60, Or5p61, Or5p62, Or5p63, Or5p64, Or5p66, Or5p67, Or5p68, Or5p69, Or5p70, Or5p72, Or5p73, Or5p76, Or5p78, Or5p79, Or5p80, Or5p81,
Or5t15, Or5t16, Or5t17, Or5t18, Or5t5, Or5t7, Or5t9, Or5v1, Or5v1b, Or5w1, Or5w10, Or5w11, Or5w12, Or5w13, Or5w14, Or5w15, Or5w16, Or5w17, Or5w18, Or5w19, Or5w1b, Or5w20, Or5w22, Or5w8, Or6aa1,
Or6ae1, Or6b1, Or6b13, Or6b2, Or6b2b, Or6b3, Or6b6, Or6b9, Or6c1, Or6c1b, Or6c2, Or6c201, Or6c202, Or6c203, Or6c204, Or6c205, Or6c206, Or6c207, Or6c208, Or6c209, Or6c210, Or6c211, Or6c212, Or6c213, Or6c214,
Or6c215, Or6c216, Or6c217, Or6c219, Or6c2b, Or6c3, Or6c33, Or6c35, Or6c38, Or6c3b, Or6c5, Or6c5b, Or6c5c, Or6c6, Or6c65, Or6c66, Or6c66b, Or6c68, Or6c69, Or6c69b, Or6c69c, Or6c6c, Or6c7, Or6c70, Or6c74,
Or6c75, Or6c76, Or6c76b, Or6c8, Or6c88, Or6c8b, Or6d12, Or6d13, Or6d14, Or6d15, Or6e1, Or6f1, Or6f2, Or6k14, Or6k2, Or6k4, Or6k6, Or6n1, Or6n2, Or6p1, Or6s1, Or6x1, Or6y1, Or6z1, Or6z3,
Or6z5, Or6z6, Or6z7, Or7a35, Or7a36, Or7a37, Or7a38, Or7a39, Or7a40, Or7a41, Or7a42, Or7c19, Or7c70, Or7d10, Or7d11, Or7d9, Or7e165, Or7e166, Or7e168, Or7e169, Or7e170, Or7e173, Or7e174, Or7e175, Or7e176,
Or7e177, Or7e178, Or7g12, Or7g16, Or7g17, Or7g18, Or7g19, Or7g20, Or7g21, Or7g22, Or7g23, Or7g25, Or7g26, Or7g27, Or7g28, Or7g29, Or7g30, Or7g31, Or7g32, Or7g33, Or7g34, Or7g35, Or7h8, Or7r1, Or8a1b,
Or8b1, Or8b101, Or8b12, Or8b12b, Or8b12c, Or8b12i, Or8b1b, Or8b1c, Or8b3, Or8b35, Or8b36, Or8b37, Or8b38, Or8b39, Or8b3b, Or8b4, Or8b40, Or8b41, Or8b42, Or8b43, Or8b44, Or8b46, Or8b47, Or8b48, Or8b49,
Or8b50, Or8b51, Or8b52, Or8b53, Or8b54, Or8b55, Or8b56, Or8b57, Or8b8, Or8b9, Or8c10, Or8c11, Or8c13, Or8c15, Or8c16, Or8c17, Or8c18, Or8c20, Or8c8, Or8c9, Or8d1, Or8d1b, Or8d2, Or8d23, Or8d2b,
Or8d4, Or8d6, Or8g17, Or8g18, Or8g19, Or8g2, Or8g20, Or8g21, Or8g23, Or8g24, Or8g26, Or8g27, Or8g28, Or8g2b, Or8g30, Or8g32, Or8g33, Or8g34, Or8g35, Or8g36, Or8g37, Or8g4, Or8g50, Or8g51, Or8g52,
Or8g53, Or8g54, Or8g55, Or8h10, Or8h6, Or8h7, Or8h8, Or8h9, Or8i2, Or8j3, Or8j3b, Or8j3c, Or8k1, Or8k16, Or8k17, Or8k18, Or8k20, Or8k21, Or8k22, Or8k23, Or8k24, Or8k25, Or8k27, Or8k28, Or8k3,
Or8k30, Or8k32, Or8k33, Or8k35, Or8k37, Or8k38, Or8k39, Or8k3b, Or8k40, Or8k41, Or8k53, Or8s10, Or8s16, Or8s2, Or8s5, Or8s8, Or8u10, Or8u8, Or8u9, Or8w1, Or9a2, Or9a4, Or9a7, Or9e1, Or9g19,
Or9g20, Or9g3, Or9g4, Or9g4b, Or9g8, Or9i1, Or9i14, Or9i16, Or9i1b, Or9i2, Or9k2, Or9k2b, Or9k7, Or9m1, Or9m1b, Or9m2, Or9q1, Or9q2, Or9r3, Or9r7, Or9s13, Or9s14, Or9s15, Or9s18, Or9s23,
Or9s27, Oxtr, P2ry1, P2ry10b, P2ry12, P2ry13, P2ry14, P2ry2, P2ry4, P2ry6, Pgr15l, Ptafr, Ptgdr, Ptger1, Ptger2, Ptger3, Ptger4, Ptgfr, Ptgir, Pth2r, Rho, Rrh, Rxfp2, Rxfp3, Rxfp4,
Sctr, Sstr1, Sstr2, Sstr4, Sstr5, Taar2, Taar3, Taar4, Taar5, Taar6, Taar7a, Taar7b, Taar7d, Taar7e, Taar7f, Taar8a, Taar8b, Taar8c, Taar9, Tacr1, Tacr2, Tacr3, Tas2r102, Tas2r103, Tas2r104,
Tas2r105, Tas2r106, Tas2r107, Tas2r108, Tas2r109, Tas2r110, Tas2r113, Tas2r114, Tas2r115, Tas2r116, Tas2r117, Tas2r118, Tas2r119, Tas2r120, Tas2r121, Tas2r122, Tas2r123, Tas2r124, Tas2r125, Tas2r126, Tas2r129, Tas2r130, Tas2r131, Tas2r134, Tas2r135,
Tas2r136, Tas2r137, Tas2r138, Tas2r139, Tas2r140, Tas2r143, Tas2r144, Tbxa2r, Trhr, Trhr2, Uts2r, Vipr1, Vipr2, Vmn1r1, Vmn1r10, Vmn1r101, Vmn1r103, Vmn1r104, Vmn1r11, Vmn1r112, Vmn1r113, Vmn1r114, Vmn1r115, Vmn1r116, Vmn1r117,
Vmn1r118, Vmn1r119, Vmn1r12, Vmn1r120, Vmn1r121, Vmn1r122, Vmn1r123, Vmn1r124, Vmn1r125, Vmn1r126, Vmn1r127, Vmn1r128, Vmn1r129, Vmn1r13, Vmn1r14, Vmn1r142, Vmn1r149, Vmn1r15, Vmn1r151, Vmn1r152, Vmn1r157, Vmn1r158, Vmn1r159, Vmn1r16, Vmn1r160,
Vmn1r167, Vmn1r168, Vmn1r169, Vmn1r17, Vmn1r170, Vmn1r171, Vmn1r172, Vmn1r173, Vmn1r174, Vmn1r175, Vmn1r176, Vmn1r177, Vmn1r178, Vmn1r179, Vmn1r18, Vmn1r180, Vmn1r181, Vmn1r183, Vmn1r184, Vmn1r185, Vmn1r188, Vmn1r189, Vmn1r19, Vmn1r191, Vmn1r192,
Vmn1r193, Vmn1r194, Vmn1r195, Vmn1r196, Vmn1r197, Vmn1r198, Vmn1r199, Vmn1r2, Vmn1r20, Vmn1r200, Vmn1r201, Vmn1r202, Vmn1r203, Vmn1r204, Vmn1r205, Vmn1r206, Vmn1r207, Vmn1r208, Vmn1r209, Vmn1r21, Vmn1r210, Vmn1r211, Vmn1r213, Vmn1r214, Vmn1r215,
Vmn1r217, Vmn1r218, Vmn1r22, Vmn1r220, Vmn1r221, Vmn1r222, Vmn1r223, Vmn1r224, Vmn1r225, Vmn1r226, Vmn1r227, Vmn1r228, Vmn1r229, Vmn1r230, Vmn1r231, Vmn1r232, Vmn1r233, Vmn1r234, Vmn1r235, Vmn1r236, Vmn1r237, Vmn1r238, Vmn1r24, Vmn1r25, Vmn1r257,
Vmn1r26, Vmn1r27, Vmn1r28, Vmn1r29, Vmn1r3, Vmn1r30, Vmn1r31, Vmn1r32, Vmn1r33, Vmn1r34, Vmn1r35, Vmn1r36, Vmn1r37, Vmn1r38, Vmn1r39, Vmn1r4, Vmn1r5, Vmn1r55, Vmn1r56, Vmn1r57, Vmn1r58, Vmn1r59, Vmn1r6, Vmn1r60, Vmn1r61,
Vmn1r62, Vmn1r63, Vmn1r64, Vmn1r65, Vmn1r66, Vmn1r67, Vmn1r68, Vmn1r69, Vmn1r7, Vmn1r70, Vmn1r71, Vmn1r72, Vmn1r73, Vmn1r74, Vmn1r75, Vmn1r76, Vmn1r77, Vmn1r78, Vmn1r79, Vmn1r8, Vmn1r80, Vmn1r81, Vmn1r82, Vmn1r83, Vmn1r84,
Vmn1r85, Vmn1r86, Vmn1r87, Vmn1r88, Vmn1r89, Vmn1r9, Vmn1r90, Vmn1r91, Vmn1r94, Vmn2r-ps158, Vmn2r120, Vmn2r42, Vmn2r43, Vmn2r81, Xcr1

Genes annotated directly: enables, IEA; IBA (173):
Gpr12, Vmn2r78, Vmn2r102, Mrgpra7, Vmn2r24, Ackr5, Vmn2r63, Vmn2r66, Vmn2r92, Vmn2r101, Vmn2r99, Vmn2r109, Vmn2r111, Gpr50, Vmn2r79, Cmklr1, Hcrtr1, Vmn2r57, Vmn2r28, Vmn2r61, Vmn2r90, Lpar3, Gpr21, Vmn2r16, Vmn2r105,
Vmn2r31, Adgrf2, Vmn2r103, Mtnr1b, Vmn2r25, Vmn2r65, Vmn2r67, Vmn2r18, Vmn2r59, Vmn2r33, Vmn2r22, Mchr1, Vmn2r70, Vmn2r15, Vmn2r7, Vmn2r83, F2rl2, Vmn2r116, Cmklr2, Vmn2r58, Vmn2r9, Vmn2r32, Mrgpra2b, Vmn2r117, Vmn2r38,
Vmn2r17, Adgrl2, Vmn2r121, Vmn2r75, Gpr135, Vmn2r110, Vmn2r52, Adgrg7, Drd3, Adgrb3, Vmn2r95, Vmn2r91, Vmn2r27, Vmn2r124, Vmn2r34, Vmn2r93, Vmn2r13, Vmn2r73, Vmn2r5, Vmn2r115, Vmn2r47, Vmn2r108, Tas1r2, Vmn2r3, Vmn2r53,
P2ry10, Cnr1, Gpr141, Vmn2r29, Gpr17, Vmn2r40, Vmn2r11, Vmn2r45, Vmn2r26, Vmn2r72, Npffr1, Vmn2r36, Vmn2r8, Vmn2r118, Vmn2r76, Adgre1, Vmn2r97, Adgrf4, Vmn2r129, Vmn2r96, Mrgpre, Vmn2r6, Vmn2r50, Vmn2r2, Npbwr1,
Adgrf3, Mrgprg, Adgrf5, Vmn2r39, Adgre5, Gpr61, Vmn2r12, Vmn2r82, Vmn2r113, Vmn2r107, Drd5, Vmn2r54, Gpr33, Vmn2r77, Vmn2r69, Gpr152, Adgrl4, Gpr150, Vmn2r74, Vmn2r35, Mrgprf, Vmn2r19, Gpr85, Vmn2r84, Vmn2r44,
Vmn2r23, Sstr3, Vmn2r100, Adgre4, Vmn2r71, Vmn2r37, Vmn2r87, Vmn2r1, Vmn2r30, Vmn2r4, Vmn2r49, Vmn2r94, Vmn2r21, Vmn2r56, Mtnr1a, Vmn2r85, Gm14496, Vmn2r104, Vmn2r98, Vmn2r51, Vmn2r80, Vmn2r86, Vmn2r114, Vmn2r41, Mrgpra6,
F2rl3, Vmn2r112, Vmn2r48, Mc2r, Gpr27, Vmn2r14, Vmn2r62, Vmn2r20, Vmn2r130, Gpr101, Vmn2r10, C5ar2, Tas1r1, Gpr119, Vmn2r68, Vmn2r106, Vmn2r60, Gpr62, Gper1, Npffr2, Vmn2r55, Vmn2r88, Lpar2

Genes annotated directly: enables, IEA; ISO (17):
Ccr8, Cnr2, Crhr1, Cxcr2, Fpr1, Gpr55, Grpr, Hcrtr2, Mas1, Nmur1, Nmur2, Opn4, Pth1r, S1pr1, S1pr2, Taar1, Tshr

Genes annotated directly: enables, IEA; ISS; ISO (13):
Grm4, Oprm1, Ghsr, Grm5, Gpr143, Gpr68, Gpr37l1, Opn3, Gpr31b, Oprl1, Oxgr1, Grm8, Gpr52

Genes annotated directly: enables, IEA; IBA; ISO (24):
- Adgrg3
- Adgrg4
- Adgrl1
- C3ar1
- C5ar1
- Gpr146
- Gpr174
- Gpr18
- Gpr19
- Gpr25
- Mrgpra2a (MAS-related GPR, member A2A)
- Mrgpra3 (MAS-related GPR, member A3)
- Mrgpra4 (MAS-related GPR, member A4)
- Mrgpra5 (MAS-related GPR, member A5)
- Mrgpra8 (MAS-related GPR, member A8)
- Mrgpra9 (MAS-related GPR, member A9)
- Mrgprb1 (MAS-related GPR, member B1)
- Mrgprb2 (MAS-related GPR, member B2)
- Mrgprb3 (MAS-related GPR, member B3)
- Mrgprb4 (MAS-related GPR, member B4)
- Mrgprb5 (MAS-related GPR, member B5)
- Mrgprb8 (MAS-related GPR, member B8)
- Mrgprx2 (MAS-related GPR, member X2)
- Qrfprl

Genes annotated directly: enables, IEA; ISS; IBA; ISO (11):
- Adgrb1
- Adgrb2
- Adgrd1
- Adgrg6
- Gpr151
- Gpr183
- Gpr20
- Gpr22
- Gpr26
- Gpr65
- Qrfpr

Genes annotated directly: enables, IBA (5):
- Tmem116 (transmembrane protein 116)
- Tpra1 (transmembrane protein, adipocyte asscociated 1)
- Tm2d2 (TM2 domain containing 2)
- Gpr149
- Tm2d3 (TM2 domain containing 3)

Shown not to apply (3):
- Gpr45 : enables, IMP PMID:40472089
- Lgr4: enables, IDA PMID:21693646
- Lgr5: enables, ISS

Further genes annotated to more specific terms (44):
- Hpgd (hydroxyprostaglandin dehydrogenase 15 (NAD))
- Kctd8 (potassium channel tetramerisation domain containing 8)
- Npr3
- Grid1
- Vmn1r42
- Ppard
- Kctd12b (potassium channel tetramerisation domain containing 12b)
- Ramp1
- Vmn1r46
- Vmn1r49
- Vmn1r43
- Vmn1r47
- Vmn1r48
- Ackr1
- Vmn1r45
- Crcp (calcitonin gene-related peptide-receptor component protein)
- Kctd16 (potassium channel tetramerisation domain containing 16)
- Fbxw7as1 (F-box and WD-40 domain protein 7 antisense transcript 1)
- Nlrp6 (NLR family, pyrin domain containing 6)
- Sphk2 (sphingosine kinase 2)
- Ramp3
- Gabrb1
- Rorb
- Vmn1r23
- Grik3
- Vmn1r54
- Ramp2
- Sphk1 (sphingosine kinase 1)
- Agtrap (angiotensin II, type I receptor-associated protein)
- Vmn1r51
- Sigmar1
- Vmn1r212
- Vmn1r40
- Vmn1r41
- Vmn1r50
- V1ra8
- Inpp5k (inositol polyphosphate 5-phosphatase K)
- Vmn1r52
- Gal (galanin and GMAP prepropeptide)
- Slc22a22 (solute carrier family 22 (organic cation transporter), member 22)
- Vmn1r44
- Kctd12 (potassium channel tetramerisation domain containing 12)
- Vmn1r53
- Vmn1r219

GO term: G protein-coupled receptor activity
Combining with an extracellular signal and transmitting the signal across the membrane by activating an associated G-protein; promotes the exchange of GDP for GTP on the alpha subunit of a heterotrimeric G-protein complex.
Identifier: GO:0004930
Synonyms: G protein coupled receptor activity; G protein linked receptor activity; G-protein coupled receptor activity; G-protein linked receptor activity; GPCR activity; ligand-dependent GPCR activity
Parent terms: is a transmembrane signaling receptor activity
Child terms with annotated genes: G protein-coupled adenosine receptor activity (6); growth hormone secretagogue receptor activity (1); pituitary adenylate cyclase-activating polypeptide receptor activity (3); G protein-coupled chemoattractant receptor activity (42); cannabinoid receptor activity (3); icosanoid receptor activity (16); luteinizing hormone receptor activity (1); G protein-coupled GABA receptor activity (3); gonadotropin-releasing hormone receptor activity (2); G protein-coupled opioid receptor activity (19); parathyroid hormone receptor activity (2); platelet activating factor receptor activity (1); thyroid-stimulating hormone receptor activity (1); thyrotropin-releasing hormone receptor activity (2); vasoactive intestinal polypeptide receptor activity (3); G protein-coupled photoreceptor activity (10); G protein-coupled amine receptor activity (47); melatonin receptor activity (4); G protein-coupled peptide receptor activity (122); secretin receptor activity (1); corticotrophin-releasing factor receptor activity (2); pheromone receptor activity (191); gastric inhibitory peptide receptor activity (1); growth hormone-releasing hormone receptor activity (3); melanin-concentrating hormone receptor activity (1); choriogonadotropin hormone receptor activity (1); prosaposin receptor activity (2); G protein-coupled olfactory receptor activity (17); G protein-coupled estrogen receptor activity (1); G protein-coupled bile acid receptor activity (16); G protein-coupled purinergic nucleotide receptor activity (11); bioactive lipid receptor activity (17); nicotinic acid receptor activity (1); G protein-coupled pyrimidinergic nucleotide receptor activity (3); G protein-coupled glutamate receptor activity (9); G protein-coupled neurotransmitter receptor activity (14); G protein-coupled receptor activity involved in regulation of postsynaptic membrane potential (3); mast cell secretagogue receptor activity (13)
